# Romano-Ward Syndrome

Organism: Homo sapiens
Source: DisGeNET, curated associations
Class: Disease or Syndrome

Associated genes (16):
- KCNQ1 (potassium voltage-gated channel subfamily Q member 1): score 0.50; ORPHANET; 1 papers
- SCN5A (sodium voltage-gated channel alpha subunit 5): score 0.41; ORPHANET; 1 papers
- CALM2 (calmodulin 2): score 0.40; ORPHANET; 2 papers
- KCNE1 (potassium voltage-gated channel subfamily E regulatory subunit 1): score 0.35; ORPHANET; 1 papers
- KCNH2 (potassium voltage-gated channel subfamily H member 2): score 0.32; ORPHANET; 1 papers
- KCNE2 (potassium voltage-gated channel subfamily E regulatory subunit 2): score 0.31; ORPHANET; 1 papers
- ANK2 (ankyrin 2): score 0.30; ORPHANET; 3 papers
- CALM1 (calmodulin 1): score 0.30; ORPHANET; 2 papers
- CAV3 (caveolin 3): score 0.30; ORPHANET; 1 papers
- KCNJ5 (potassium inwardly rectifying channel subfamily J member 5): score 0.30; ORPHANET; 1 papers
- SCN4B (sodium voltage-gated channel beta subunit 4): score 0.30; ORPHANET; 1 papers
- SCN10A (sodium voltage-gated channel alpha subunit 10): score 0.30; ORPHANET; 1 papers
- SNTA1 (syntrophin alpha 1): score 0.30; ORPHANET; 1 papers
- NOS1AP (nitric oxide synthase 1 adaptor protein): score 0.30; ORPHANET; 2 papers
- AKAP9 (A-kinase anchoring protein 9): score 0.30; ORPHANET; 1 papers
- TRDN (triadin): score 0.30; ORPHANET; 1 papers

UMLS: C0035828
